renal interstitial fibrosis
Rattus norvegicus, Rat Genome Database, Mammalian Phenotype annotations

formation of fibrous tissue within the functional space in the kidney beneath the individual filters (glomeruli) as a result of repair or a reactive process

Identifier: MP:0003215
Parent terms: is a renal fibrosis; is a abnormal kidney interstitium morphology

Genes whose perturbation gives this phenotype (6):
- Ednrb (endothelin receptor type B): PMID:12538737
- Mmp2 (matrix metallopeptidase 2): PMID:37643020
- Lepr (leptin receptor): PMID:27465994; PMID:30278832; PMID:10901178
- Ednra (endothelin receptor type A): PMID:12538737
- Sod3 (superoxide dismutase 3): PMID:31972339
- Nr4a1 (nuclear receptor subfamily 4, group A, member 1): PMID:24722447
